# ABCG8

Organism: Homo sapiens
Source: Harmonizome dataset Pathway Commons Protein-Protein Interactions
Set type: interacting protein
Association: protein-protein associations from low-throughput or high-throughput protein-protein interaction data
Measurement: association by data aggregation

ATP-binding cassette, sub-family G (WHITE), member 8. The protein encoded by this gene is a member of the superfamily of ATP-binding cassette (ABC) transporters. ABC proteins transport various molecules across extra- and intra-cellular membranes. ABC genes are divided into seven distinct subfamilies (ABC1, MDR/TAP, MRP, ALD, OABP, GCN20, White). This protein is a member of the White subfamily. The protein encoded by this gene functions to exclude non-cholesterol sterol entry at the intestinal level, promote excretion of cholesterol and sterols into bile, and to facilitate transport of sterols back into the intestinal lumen. It is expressed in a tissue-specific manner in the liver, intestine, and gallbladder. This gene is tandemly arrayed on chromosome 2, in a head-to-head orientation with family member ABCG5. Mutations in this gene may contribute to sterol accumulation and atherosclerosis, and have been observed in patients with sitosterolemia. [provided by RefSeq, Jul 2008] (NCBI Entrez Gene Database, 64241)

Genes (9):
- AGPAT2 (1-acylglycerol-3-phosphate O-acyltransferase 2)
- ANG (angiogenin)
- ABCG5 (ATP binding cassette subfamily G member 5)
- NUPR1 (nuclear protein 1, transcriptional regulator)
- NR4A1 (nuclear receptor subfamily 4 group A member 1)
- LMNB1 (lamin B1)
- HNF4A (hepatocyte nuclear factor 4 alpha)
- MAL2 (mal, T cell differentiation protein 2)
- AKT2 (AKT serine/threonine kinase 2)

Link: http://www.ncbi.nlm.nih.gov/gene/64241
